Organism: Homo sapiens
Source: miEAA, miRTarBase mature

microRNAs (50):
hsa-miR-106b-5p, hsa-miR-1178-3p, hsa-miR-1200, hsa-miR-122-5p, hsa-miR-1297, hsa-miR-143-5p, hsa-miR-17-5p, hsa-miR-1911-5p, hsa-miR-1976, hsa-miR-19a-3p, hsa-miR-19b-3p, hsa-miR-20a-5p, hsa-miR-20b-5p, hsa-miR-26a-5p, hsa-miR-26b-5p, hsa-miR-3135b, hsa-miR-3140-3p, hsa-miR-3155a, hsa-miR-3155b, hsa-miR-320a-3p, hsa-miR-3652, hsa-miR-376a-3p, hsa-miR-3934-3p, hsa-miR-4279, hsa-miR-4324,
hsa-miR-4430, hsa-miR-4465, hsa-miR-455-3p, hsa-miR-4662a-3p, hsa-miR-4722-3p, hsa-miR-484, hsa-miR-504-3p, hsa-miR-5089-5p, hsa-miR-519d-3p, hsa-miR-544b, hsa-miR-5693, hsa-miR-5698, hsa-miR-619-3p, hsa-miR-619-5p, hsa-miR-6499-3p, hsa-miR-6506-5p, hsa-miR-6513-3p, hsa-miR-660-3p, hsa-miR-6727-3p, hsa-miR-6747-3p, hsa-miR-744-3p, hsa-miR-7851-3p, hsa-miR-8062, hsa-miR-891a-3p, hsa-miR-93-5p

microRNA set: RNF216
